Organism: Homo sapiens
Source: miEAA, miRTarBase mature

microRNAs (14):
- hsa-miR-4766-5p
- hsa-miR-8057
- hsa-miR-760
- hsa-miR-34a-5p
- hsa-miR-146a-3p
- hsa-miR-382-5p
- hsa-miR-659-3p
- hsa-miR-1276
- hsa-miR-9-5p
- hsa-miR-29b-2-5p
- hsa-miR-299-5p
- hsa-miR-6822-3p
- hsa-miR-495-5p
- hsa-miR-5693

microRNA set: HIST1H3F
